# ATMIN (ATM interactor)

Organism: Homo sapiens
Source: ChEA3 tissue library, urinary
Content: genes co-expressed with the factor in samples of this tissue

Co-expressed genes (300):
TMED10, ABHD13, SCYL2, ARPP19, CMTM6, BNIP2, YES1, MTMR2, TM9SF2, ZNF770, ZNF41, RAB6A, VPS37A, GNA13, MAPK6, CCDC6, MARCHF7, SOCS6, CMTR2, EIF4G2, PTBP3, CUL4A, SLC39A9, GSKIP, SLC71A1,
CILK1, ZNF12, WSB2, LYPLA1, TMEM47, TWF1, RAB10, NIPA2, PRRC1, SEL1L, CPNE3, TMEM123, ZBTB14, GOLGA5, NBN, SC5D, ZNF134, N4BP1, TC2N, TNKS2, RAP2A, UFL1, TBK1, ATP11B, KLF3,
FHIP2A, SERINC3, SLK, TMED2, SLC38A2, WDFY1, UGDH, USO1, TMEM184C, PPP2R1B, CRNKL1, RAB11A, NAMPT, NCKAP1, BLOC1S5-TXNDC5, PTPN11, C1GALT1, FASTKD2, DNM1L, FEM1B, RAB8B, MIOS, REEP3, GTF2A1, RNF141,
FNDC3A, CDH1, ZNF613, LNX2, ZBTB6, SSR1, EXOC5, UBE2G1, AGFG1, SEC24A, STK24, MTMR6, ANKRD49, ZNF468, ZFP91, BLTP3B, AQR, SLC38A1, KDM5B, ZNF304, RBM12, RNF6, FBXO38, LIG4, MPZL2,
EFCAB14, ZNF726, SAMTOR, VPS35, PANX1, WASHC5, ZBTB1, TMED7, VPS4B, THAP12, DDI2, QSER1, DNAJC3, STK38L, COPB1, COG3, BIRC2, IPMK, OSBPL8, RNF139, RB1, BRAP, ZNF217, SLC39A6, STYX,
UBXN2B, MEIS3P2, ARL1, ANO6, PIAS1, ABI1, MPZL1, AMMECR1, DUSP16, ASB7, APH1B, DHX32, PRKCI, RP11-56B16.2, DICER1, GPD2, TCEA1, EFR3A, TJP1, AGPAT5, GDI2, AHR, AKAP11, MANEA, SYPL1,
NSMAF, UBE2J1, ARCN1, RESF1, DIP2B, USP38, PPP4R1, FBXO30, ZNF649, RAB5A, STN1, NUDT21, ERO1A, KPNA4, PALB2, CNOT8, YIPF5, ATF7IP, MBLAC2, KPNA3, UBE4A, CBFB, SH3BGRL2, TRAPPC6B, PAK2,
PIK3C2A, ZDHHC20, ESRP1, RAB22A, ZIK1, POLR2M, LHFPL2, KIF5B, IST1, CNOT1, YWHAZ, TM9SF3, CTD-2561J22.2, LDAH, ARFGEF2, STT3B, MED21, RP11-350D17.3, MAPK1, NARS1, GOLT1B, TRIM24, KLHL28, UBA3, RFX7,
ZNF254, PIGN, ENTPD7, EIF2AK4, ATG5, HMGCR, ELF1, PLEKHA8, GALNT4, ATE1, CBLL1, MFAP3, NT5C2, CNST, RBAK, NCOA4, ABLIM1, BICRAL, RNMT, PDZD8, TCP11L2, UBQLN2, PJA2, RARS2, AP1G1,
RALGAPB, CCNJ, VAPA, PDS5A, IDE, CAPZA1, TMEM117, IQGAP1, PRKAR1A, SEC24B, RYK, TMEM167A, GJA1, SENP1, PSMD5, BPNT2, SACK1B, GNPTAB, NRAS, BZW1, MAPK14, WDR44, TMOD3, STRN, ASF1A,
ZNF138, CASP3, PGM2, RCBTB1, RP11-255H23.2, EPS8, POT1, SLAIN2, ABHD5, PAPOLA, DIMT1, ZNF597, TRAPPC11, AZIN1, IL1R1, AP3M1, LSM14A, PHACTR2, ARHGAP21, MGST1, APPL2, M6PR, IFNGR1, SLC44A1, ITCH,
ZNF28, ZNF845, GID8, TSPAN13, ZNF180, FAM20B, HMGN4, TUT7, PCDHAC1, ERI1, CNOT7, PPP6R3, EEA1, NUP50, SMARCA1, IBTK, MPZL3, NEDD1, AREL1, PDCD6IP, IL20RA, ZBTB34, EIF4EBP2, ARMC1, RNF38
